Phyllonycteris aphylla: curated Gene Ontology annotations
Source: UniProt-GOA
Evidence codes: ISS sequence or structural similarity

mitochondrial inner membrane (cellular component, GO:0005743)
- MT-CYB (Cytochrome b): located in, ISS
